MP:0000516 abnormal renal/urinary system morphology
Mus musculus, Enrichr library MGI Mammalian Phenotype 2017

Set type: genes associated with a phenotype

Genes (13):
- Bmp4 (bone morphogenetic protein 4)
- Cldn4 (claudin 4)
- Dact1 (dishevelled-binding antagonist of beta-catenin 1)
- Dmtf1 (cyclin D binding myb like transcription factor 1)
- Foxc1 (forkhead box C1)
- Gata2 (GATA binding protein 2)
- Gata5 (GATA binding protein 5)
- Hoxa13 (homeobox A13)
- Lzts2 (leucine zipper, putative tumor suppressor 2)
- Scn9a (sodium channel, voltage-gated, type IX, alpha)
- Sgpl1 (sphingosine phosphate lyase 1)
- THUMPD3-AS1
- Tns2 (tensin 2)
